Relations of Homo sapiens PKM in curated interaction databases, through Pathway Commons

PKM interacts with AAR2 (BioGRID) [PMID 28515276]; AARS1 (HPRD) [PMID 16263121]; ABL1 (IntAct) [PMID 24606918]; ABL2 (IntAct) [PMID 24606918]; ACAA2 (BioGRID) [PMID 31536960]; ACAT1 (BioGRID) [PMID 31536960]; ACAT2 (BioGRID) [PMID 22863883]; ACE2 (BioGRID) [PMID 36057605]; ACLY (BioGRID) [PMID 35831314]; ACTG1 (HPRD) [PMID 16263121]; ACTN1 (HPRD) [PMID 16263121]; ADD1 (IntAct) [PMID 24606918]; AGL (BioGRID) [PMID 26344197]; AGR2 (BioGRID) [PMID 30575818, 31436131]; AGRN (BioGRID) [PMID 29872149]; AIMP2 (BioGRID) [PMID 35546148]; AK2 (BioGRID) [PMID 31536960]; AK3 (BioGRID) [PMID 31536960]; AKR1A1 (BioGRID) [PMID 26344197]; AKT1 (IntAct) [PMID 24606918]; AKT3 (IntAct) [PMID 24606918]; ALDH5A1 (BioGRID) [PMID 26344197]; ALDOA (BioGRID/HPRD) [PMID 16263121, 26344197]; ALDOC (IntAct) [PMID 24606918]; ALK (IntAct) [PMID 24606918].
PKM interacts with AMDHD2 (BioGRID) [PMID 26344197]; ANKRD55 (BioGRID) [PMID 31620119]; ANLN (BioGRID) [PMID 31586073]; ANP32A (BioGRID) [PMID 22863883]; ANXA7 (IntAct/BioGRID) [PMID 21900206]; APP (BioGRID) [PMID 21832049]; AR (BioGRID) [PMID 32814769]; ARAF (BIND/IntAct/BioGRID/HPRD) [PMID 12620389, 25241761]; ARHGAP24 (BioGRID) [PMID 36168627]; ARMC8 (BioGRID) [PMID 34383978]; ARRB1 (IntAct/BioGRID) [PMID 17620599]; ARRB2 (IntAct/BioGRID) [PMID 17620599]; ARX (IntAct/BioGRID) [PMID 21653829]; ASS1 (BioGRID) [PMID 26344197]; ASXL1 (BioGRID) [PMID 36180891]; ASXL2 (BioGRID) [PMID 36180891]; ASXL3 (BioGRID) [PMID 36180891]; ATF1 (BioGRID) [PMID 25192599]; ATF2 (IntAct/BioGRID) [PMID 22304920]; ATG16L1 (BioGRID) [PMID 30196744]; ATXN3 (BioGRID) [PMID 30455355]; AURKB (BioGRID) [PMID 25412762]; BAG3 (BioGRID) [PMID 34951719]; BANF1 (BioGRID) [PMID 19759913]; BAP1 (BioGRID) [PMID 35446349].
PKM interacts with BAX (BioGRID) [PMID 26344197]; BEAN1 (IntAct) [PMID 24606918]; BGLT3 (BioGRID) [PMID 32347575]; BIN1 (IntAct) [PMID 24606918, 31413325]; BIRC3 (BioGRID) [PMID 30948266]; BLK (IntAct) [PMID 24606918]; BMI1 (IntAct) [PMID 24606918, 34316702]; BMX (IntAct) [PMID 24606918]; BOD1 (IntAct) [PMID 32814053]; BRCA1 (BioGRID) [PMID 26831064]; BRD4 (BioGRID) [PMID 31239290]; BRD7 (BioGRID) [PMID 30940648]; BRSK1 (IntAct) [PMID 24606918]; BTF3 (BioGRID) [PMID 33644029]; CAMK2B (IntAct) [PMID 24606918]; CAMKK2 (IntAct) [PMID 24606918]; CAPZA2 (BioGRID) [PMID 22863883]; CARF (IntAct) [PMID 24606918]; CASS4 (IntAct) [PMID 24606918]; CASZ1 (IntAct) [PMID 24606918]; CBARP (IntAct) [PMID 24606918]; CBS (BioGRID) [PMID 22863883]; CCDC6 (IntAct) [PMID 24606918]; CCDC8 (BioGRID) [PMID 24711643]; CCDC88A (IntAct/BioGRID) [PMID 26496610].
PKM interacts with CCDC88C (IntAct) [PMID 24606918]; CCNF (BioGRID) [PMID 36114006]; CCR4 (IntAct/BioGRID) [PMID 28298427]; CD274 (BioGRID) [PMID 32941674]; CD47 (BioGRID) [PMID 29463646]; CD81 (BioGRID) [PMID 23463506]; CDC25A (IntAct/BioGRID) [PMID 24606918, 27485204]; CDC34 (BioGRID) [PMID 29564676]; CDC37 (BioGRID) [PMID 24189400]; CDC73 (BioGRID) [PMID 27462432]; CDH1 (BioGRID) [PMID 25468996]; CDK16 (IntAct/BioGRID) [PMID 25852190]; CDK2 (BioGRID) [PMID 21319273]; CDK4 (IntAct/BioGRID) [PMID 21900206]; CDK9 (BioGRID) [PMID 26209609]; CDKN1A (IntAct/BioGRID) [PMID 21900206, 27810895]; CFL1 (BioGRID) [PMID 26344197]; CFTR (IntAct/BioGRID) [PMID 26618866, 29924966, 36012204]; CHEK1 (IntAct) [PMID 24606918]; CHEK2 (IntAct/BioGRID) [PMID 23178491, 24606918]; CHMP4C (BioGRID) [PMID 31586073]; CHUK (IntAct) [PMID 24606918]; CIC (BioGRID) [PMID 29844126]; CLIC6 (IntAct) [PMID 35914814]; CLIP1 (BioGRID) [PMID 35271311].
PKM interacts with CNN3 (BioGRID) [PMID 35831314]; COA6 (BioGRID) [PMID 31536960]; COPS5 (IntAct/BioGRID) [PMID 21145461]; CRY1 (BioGRID) [PMID 25756610]; CSF1R (IntAct) [PMID 24606918]; CTBP1 (IntAct) [PMID 31041561]; CTCF (BioGRID) [PMID 30459231]; CTNNB1 (IntAct/DIP/BioGRID) [PMID 22056988, 27485204, 27684187, 29463646, 35973989]; CTPS1 (BioGRID) [PMID 22863883]; CUL1 (IntAct/BioGRID) [PMID 21145461]; CUL2 (IntAct/BioGRID) [PMID 21145461]; CUL3 (IntAct/BioGRID) [PMID 21145461, 35563538]; CUL4A (BioGRID) [PMID 32235678]; CUL5 (IntAct/BioGRID) [PMID 21145461]; CUL7 (BioGRID) [PMID 24711643]; CYP1A1 (IntAct/BioGRID) [PMID 28514442]; CYP4F12 (IntAct) [PMID 24606918]; CYRIB (BioGRID) [PMID 26344197]; CYTH1 (IntAct) [PMID 24606918]; DAPK1 (IntAct) [PMID 21725354]; DAZAP1 (BioGRID) [PMID 26344197]; DCLK2 (IntAct) [PMID 24606918]; DDB2 (BioGRID) [PMID 26410533]; DDRGK1 (BioGRID) [PMID 32807901]; DDX19B (IntAct/BioGRID) [PMID 28514442].
PKM interacts with DDX24 (BioGRID) [PMID 35864588]; DDX39B (BioGRID) [PMID 35973989]; DHFR2 (BioGRID) [PMID 34079125]; DIRAS2 (BioGRID) [PMID 35173535]; DISC1 (IntAct) [PMID 31413325]; DIXDC1 (IntAct) [PMID 24606918]; DLC1 (IntAct/BioGRID) [PMID 24412244]; DMTN (IntAct) [PMID 24606918]; DNAJA3 (BioGRID) [PMID 26344197]; DNAJB6 (BioGRID) [PMID 33961781]; DNM1L (IntAct) [PMID 30914652]; DUX4 (IntAct/BioGRID) [PMID 26816005]; DUX4L9 (IntAct/BioGRID) [PMID 26816005]; DVL2 (BioGRID) [PMID 36398662]; DYRK1B (IntAct) [PMID 24606918]; DYRK3 (IntAct) [PMID 24606918]; EBF4 (IntAct) [PMID 24606918]; ECT2 (BioGRID) [PMID 31586073]; EEF1A1 (BioGRID) [PMID 26344197]; EEF1A2 (BioGRID) [PMID 26344197]; EEF1D (BioGRID) [PMID 26344197]; EEF2 (HPRD) [PMID 16263121]; EFTUD2 (BioGRID) [PMID 28515276]; EGFR (IntAct) [PMID 24606918]; EGLN1 (IntAct/BioGRID) [PMID 21620138].
PKM interacts with EGLN3 (IntAct/BioGRID) [PMID 21620138]; EIF3F (BioGRID) [PMID 31527668]; EIF3H (HPRD) [PMID 16263121]; EIF3M (HPRD) [PMID 16263121]; EIF4A3 (BioGRID) [PMID 22863883]; EIF4G3 (IntAct) [PMID 24606918]; ELP1 (BioGRID) [PMID 18303054]; EMC1 (BioGRID) [PMID 27342126]; EMC2 (BioGRID) [PMID 27342126]; EMC4 (BioGRID) [PMID 27342126]; ENO2 (BioGRID) [PMID 36588153]; ENO3 (IntAct/BioGRID) [PMID 22939629, 23414517]; ENTR1 (IntAct) [PMID 24606918]; EP300 (IntAct/BioGRID) [PMID 21620138, 24120661]; EP400P1 (IntAct) [PMID 24606918]; EPAS1 (IntAct) [PMID 21620138]; EPHA1 (IntAct) [PMID 24606918]; EPHA2 (IntAct) [PMID 24606918]; EPHA5 (IntAct) [PMID 24606918]; EPHA8 (IntAct) [PMID 24606918]; EPHB3 (IntAct) [PMID 24606918]; EPHB4 (IntAct) [PMID 24606918]; EPM2A (BioGRID) [PMID 26493215]; ERBB2 (IntAct) [PMID 24606918]; ETS1 (BioGRID) [PMID 25609649].
PKM interacts with EWSR1 (BioGRID) [PMID 24999758]; EXOSC5 (BIND/IntAct/BioGRID/HPRD) [PMID 15231747]; EZH2 (BioGRID) [PMID 24457600, 36517590]; FABP3 (BioGRID) [PMID 31536960]; FAF1 (BioGRID) [PMID 28443643]; FAHD2A (BioGRID) [PMID 31536960]; FANCD2 (BioGRID) [PMID 31180492]; FASN (HPRD) [PMID 16263121]; FBXO6 (BioGRID) [PMID 22268729]; FBXO7 (BioGRID) [PMID 27503909]; FDPS (BioGRID) [PMID 35271311]; FER (IntAct) [PMID 24606918]; FGD5 (BioGRID) [PMID 33762435]; FGFR1 (IntAct/BioGRID) [PMID 24606918, 25263439, 32572027]; FGFR2 (IntAct) [PMID 24606918]; FGFR3 (IntAct) [PMID 24606918, 32814053]; FGFR4 (IntAct) [PMID 24606918]; FH (BioGRID) [PMID 26344197]; FLNA (HPRD) [PMID 16263121]; FLT1 (IntAct) [PMID 24606918]; FLT4 (IntAct) [PMID 24606918]; FN1 (IntAct/BioGRID) [PMID 19738201]; FNDC3A (BioGRID) [PMID 32963011]; FOLR1 (BioGRID) [PMID 34185411]; FSD1 (IntAct) [PMID 24606918].
PKM interacts with FUBP1 (BioGRID) [PMID 22939629]; FUS (BioGRID) [PMID 25192599]; FXR1 (IntAct/BioGRID) [PMID 21653829]; FXR2 (IntAct/BioGRID) [PMID 21653829]; FYN (IntAct) [PMID 18519040]; FZR1 (BioGRID) [PMID 33306668]; GABARAPL1 (IntAct) [PMID 20562859]; GABARAPL2 (IntAct) [PMID 20562859]; GAPDH (BioGRID/HPRD) [PMID 16263121, 22939629, 26344197]; GATA4 (BioGRID) [PMID 35182466]; GIT1 (BioGRID) [PMID 31863900]; GNAI2 (HPRD) [PMID 16263121]; GNG12 (BioGRID) [PMID 26344197]; GOT1 (BioGRID) [PMID 33961781]; GRB2 (IntAct/BioGRID) [PMID 12577067, 31980649]; GRB7 (IntAct/BioGRID) [PMID 21900206, 24606918]; GRN (IntAct) [PMID 26370502]; GSK3A (IntAct) [PMID 24606918]; GSK3B (BioGRID) [PMID 30711629, 35831314]; GSTK1 (BioGRID) [PMID 31536960]; H2AX (IntAct/BioGRID) [PMID 20000738]; H3-3A (IntAct) [PMID 24606918]; H3-3B (IntAct) [PMID 24606918]; H3C1 (IntAct) [PMID 24606918]; H3C10 (IntAct) [PMID 24606918].
PKM interacts with H3C11 (IntAct) [PMID 24606918]; H3C12 (IntAct) [PMID 24606918]; H3C13 (IntAct) [PMID 24606918]; H3C14 (IntAct) [PMID 24606918]; H3C15 (IntAct) [PMID 24606918]; H3C2 (IntAct) [PMID 24606918]; H3C3 (IntAct) [PMID 24606918]; H3C4 (IntAct) [PMID 24606918]; H3C6 (IntAct) [PMID 24606918]; H3C7 (IntAct) [PMID 24606918]; H3C8 (IntAct) [PMID 24606918]; HDAC2 (BioGRID) [PMID 30737378]; HDAC3 (IntAct/DIP) [PMID 22056988]; HDAC4 (BioGRID) [PMID 27684187]; HDAC5 (BioGRID) [PMID 21081666]; HDAC6 (BioGRID) [PMID 23703321, 26643866, 29278704, 35676659]; HDLBP (BioGRID) [PMID 36244648]; HELLS (BioGRID) [PMID 31594538]; HERC1 (BioGRID/HPRD) [PMID 12650930]; HEXIM1 (BioGRID) [PMID 29845934]; HIF1A (IntAct/BioGRID) [PMID 21620138]; HIPK1 (IntAct) [PMID 24606918]; HLA-DRA (BioGRID) [PMID 20458337]; HLA-DRB1 (BioGRID) [PMID 20458337]; HLA-DRB3 (BioGRID) [PMID 20458337].
PKM interacts with HLA-DRB4 (BioGRID) [PMID 20458337]; HLA-DRB5 (BioGRID) [PMID 20458337]; HMBOX1 (IntAct) [PMID 24606918]; HNF4A (BIND) [PMID 14988562]; HNRNPA1 (BioGRID) [PMID 25324306]; HNRNPA2B1 (BioGRID) [PMID 35831314]; HNRNPD (BioGRID) [PMID 26344197]; HNRNPK (BioGRID) [PMID 26344197]; HNRNPL (BioGRID) [PMID 35831314]; HOXA1 (IntAct/BioGRID) [PMID 21653829]; HSF1 (IntAct/BioGRID) [PMID 24606918, 36339263]; HSP90AA1 (BioGRID) [PMID 16263121, 31273033, 35831314]; HSP90AB1 (IntAct/BioGRID/HPRD) [PMID 16263121]; HSPA1A (BioGRID/HPRD) [PMID 16263121, 32687490, 34951719]; HSPA1B (BioGRID/HPRD) [PMID 16263121, 32687490, 34951719]; HSPA7 (BioGRID) [PMID 32687490, 34951719]; HSPA8 (BioGRID) [PMID 32687490]; HSPB1 (BioGRID) [PMID 26344197]; HSPH1 (HPRD) [PMID 16263121]; HTT (IntAct) [PMID 17500595, 32814053]; HULC (BioGRID) [PMID 32572027]; HUWE1 (BioGRID) [PMID 25147182]; IARS2 (HPRD) [PMID 16263121]; ICAM1 (BioGRID) [PMID 31536960]; IDH2 (BioGRID) [PMID 31536960].
PKM interacts with IFI16 (BioGRID) [PMID 31665637]; IFNAR1 (BioGRID) [PMID 24075985]; IGSF8 (BioGRID) [PMID 23463506]; IKBKB (IntAct) [PMID 24606918]; IKBKE (IntAct) [PMID 24606918]; IKZF1 (BioGRID) [PMID 35583604]; IKZF3 (BioGRID) [PMID 35583604]; IL1B (IntAct) [PMID 24606918]; INS (BioGRID) [PMID 32457219]; IPO11 (BioGRID) [PMID 22863883]; IQCB1 (BioGRID) [PMID 21565611]; ISCA1 (BioGRID) [PMID 33961781]; ISG15 (BioGRID) [PMID 16009940, 33024031]; ISOC2 (BioGRID) [PMID 31536960]; ITGA4 (BioGRID) [PMID 22623428]; JAK2 (IntAct) [PMID 24606918]; JAK3 (IntAct) [PMID 24606918]; JUN (IntAct) [PMID 25609649]; KANK4 (IntAct) [PMID 24606918]; KAT6A (BioGRID) [PMID 36180891]; KBTBD7 (IntAct) [PMID 24606918]; KCTD9 (BioGRID) [PMID 36055981]; KDM8 (BioGRID) [PMID 24344305]; KDR (IntAct) [PMID 24606918]; KIF14 (BioGRID) [PMID 31586073].
PKM interacts with KIF20A (BioGRID) [PMID 31586073]; KIF26A (IntAct) [PMID 24606918]; KIF2C (BioGRID) [PMID 34663310]; KIT (IntAct) [PMID 24606918]; KPNA1 (BioGRID) [PMID 23178880, 35973989]; KRT17 (BioGRID) [PMID 29859926]; KRT18 (BioGRID) [PMID 35831314]; LARP7 (BioGRID) [PMID 29845934]; LDHA (BioGRID/HPRD) [PMID 16263121, 26344197]; LDHAL6A (BioGRID) [PMID 26344197]; LDHB (BioGRID) [PMID 26344197]; LGALS3 (BioGRID) [PMID 31536960]; LHPP (BioGRID) [PMID 33948363]; LINC01554 (BioGRID) [PMID 30809309]; LMO7 (IntAct/BioGRID) [PMID 21988832]; LNX1 (IntAct/BioGRID) [PMID 25416956]; LOXL2 (IntAct/BioGRID) [PMID 31409639, 31911079]; LRRK2 (IntAct) [PMID 24725412, 31046837]; LTK (IntAct) [PMID 24606918]; LYPLA2 (BioGRID) [PMID 26344197]; MAGEL2 (BioGRID) [PMID 34265304]; MAP1LC3A (IntAct) [PMID 20562859]; MAP1LC3B (IntAct) [PMID 20562859]; MAP2K1 (IntAct) [PMID 24606918]; MAP2K2 (IntAct) [PMID 24606918].
PKM interacts with MAP3K11 (IntAct) [PMID 24606918]; MAP3K2 (IntAct) [PMID 24606918]; MAP3K3 (IntAct) [PMID 24606918]; MAP4K2 (IntAct) [PMID 24606918]; MAPK1 (BioGRID) [PMID 23178880]; MAPK12 (IntAct) [PMID 24606918]; MAPK13 (IntAct) [PMID 19135240, 24606918]; MAPK3 (IntAct) [PMID 24606918]; MAPK7 (BioGRID) [PMID 23428871]; MAPKAPK2 (IntAct) [PMID 24606918]; MAPKAPK3 (IntAct) [PMID 24606918]; MAPKAPK5 (IntAct) [PMID 24606918]; MAPT (IntAct) [PMID 35063084]; MARK2 (IntAct) [PMID 24606918]; MAX (BIND) [PMID 12808131]; MBNL1 (BioGRID) [PMID 34133714]; MCM2 (BioGRID) [PMID 25963833]; MCM5 (BioGRID) [PMID 25963833]; MDH1 (HPRD) [PMID 16263121]; MDH2 (BioGRID) [PMID 31536960]; MDM2 (IntAct/BioGRID) [PMID 20195357, 27264869]; ME1 (BioGRID) [PMID 26344197]; MECOM (BioGRID) [PMID 23858473]; MEF2A (IntAct) [PMID 24606918]; MEF2D (IntAct) [PMID 24606918].
PKM interacts with MEPCE (BioGRID) [PMID 29845934]; MERTK (IntAct) [PMID 24606918]; MET (IntAct) [PMID 24606918]; MGMT (BioGRID) [PMID 16226712]; MKLN1 (BioGRID) [PMID 34383978]; MKRN2 (BioGRID) [PMID 32460013]; MMGT1 (BioGRID) [PMID 27342126]; MOB3C (BioGRID) [PMID 37536630]; MPG (BioGRID) [PMID 23537643]; MSMO1 (IntAct) [PMID 24606918]; MSRB2 (BioGRID) [PMID 31536960]; MST1R (IntAct) [PMID 24606918]; MSX2 (BioGRID) [PMID 35356984]; MTHFD1 (HPRD) [PMID 16263121]; MYC (BIND/IntAct/BioGRID) [PMID 12808131, 21150319, 29467282, 35013218, 36424410]; MYCN (BioGRID) [PMID 35013218]; MYG1 (HPRD) [PMID 16263121]; MYH9 (HPRD) [PMID 16263121]; MYL2 (BioGRID) [PMID 25412762]; MYOC (BioGRID) [PMID 16289162]; NAA40 (BioGRID) [PMID 33916271]; NAGK (IntAct/BioGRID) [PMID 21900206]; NANS (BioGRID/HPRD) [PMID 16263121, 26344197]; NDN (IntAct/BioGRID) [PMID 32529326]; NDRG1 (IntAct/BioGRID/HPRD) [PMID 17220478].
PKM interacts with NEK1 (IntAct) [PMID 24606918]; NEK4 (IntAct/BioGRID) [PMID 25798074]; NEK6 (IntAct) [PMID 24606918]; NFIC (IntAct) [PMID 24606918]; NFKB1 (IntAct) [PMID 25609649]; NFX1 (BioGRID) [PMID 31059266]; NFYA (IntAct) [PMID 24606918]; NLK (IntAct/BioGRID) [PMID 23602568, 24606918]; NLRP7 (BioGRID) [PMID 33838681]; NME1 (BioGRID) [PMID 35831314]; NME2 (BioGRID) [PMID 35831314]; NPLOC4 (BioGRID) [PMID 22863883]; NPM1 (BioGRID) [PMID 23402259]; NR1D1 (IntAct) [PMID 24606918]; NR2C2 (BioGRID) [PMID 30463901]; NR4A1 (BioGRID) [PMID 33087562]; NTRK1 (BioGRID) [PMID 25921289]; NTRK2 (IntAct) [PMID 24606918]; NTRK3 (IntAct) [PMID 24606918]; NUMA1 (HPRD) [PMID 16263121]; NUP35 (IntAct) [PMID 24606918]; NXT2 (IntAct/BioGRID) [PMID 25416956]; OBSL1 (BioGRID) [PMID 24711643]; OCRL (IntAct) [PMID 25107275]; OGT (BioGRID) [PMID 32994395].
PKM interacts with OLFM2 (IntAct) [PMID 16169070]; OTUB1 (IntAct) [PMID 26752685]; OTUB2 (BioGRID) [PMID 30662561, 34671086]; PABIR1 (IntAct) [PMID 24606918]; PAGE4 (BioGRID) [PMID 32698014]; PAICS (BioGRID) [PMID 26344197]; PAK2 (IntAct) [PMID 24606918]; PAK4 (IntAct) [PMID 29100370]; PAK5 (IntAct) [PMID 24606918]; PAK6 (IntAct) [PMID 24606918]; PAN2 (BioGRID) [PMID 23398456]; PAPLN (IntAct/BioGRID) [PMID 28514442]; PAPOLA (IntAct) [PMID 24606918]; PARK7 (BioGRID) [PMID 31536960]; PAWR (BioGRID) [PMID 35271311]; PAX8 (IntAct/BioGRID) [PMID 21988832]; PCBP1 (BioGRID) [PMID 22939629, 26344197]; PCDH7 (BioGRID) [PMID 36762613]; PCIF1 (IntAct) [PMID 24606918]; PCM1 (IntAct) [PMID 24606918]; PDE4B (BioGRID) [PMID 34039624]; PDGFRA (IntAct) [PMID 24606918]; PDIA3 (BioGRID) [PMID 35831314]; PDLIM5 (BioGRID) [PMID 22863883]; PDPK1 (IntAct) [PMID 24606918].
PKM interacts with PEPD (IntAct) [PMID 24606918]; PFKL (BioGRID) [PMID 26344197]; PFKM (BioGRID) [PMID 26344197]; PFKP (BioGRID) [PMID 26344197]; PGK1 (BioGRID/HPRD) [PMID 16263121, 26344197]; PGR (IntAct) [PMID 33846359]; PGRMC1 (BioGRID) [PMID 31067491]; PHACTR4 (IntAct) [PMID 24606918]; PHB1 (BioGRID) [PMID 27025967]; PHLPP1 (BioGRID) [PMID 33397691]; PIH1D1 (BioGRID) [PMID 28515276]; PIN1 (IntAct/BioGRID) [PMID 16055720, 21900206, 23178880]; PINK1 (BioGRID) [PMID 31300519]; PKLR (BioGRID) [PMID 33961781]; PLEKHA4 (BioGRID) [PMID 31091453]; PLIN3 (BioGRID) [PMID 22863883]; PML (BioGRID) [PMID 18298799, 34795231]; POLE2 (IntAct/BioGRID) [PMID 25416956]; POU2F1 (BioGRID) [PMID 27465491]; PPIA (BioGRID) [PMID 31536960]; PPID (BioGRID) [PMID 26344197]; PPME1 (BioGRID) [PMID 26499835]; PPP1CA (BioGRID) [PMID 22863883]; PRDX2 (BioGRID) [PMID 22939629, 31536960]; PRDX5 (BioGRID) [PMID 31536960].
PKM interacts with PRDX6 (BioGRID) [PMID 22939629]; PRKAA2 (IntAct) [PMID 24606918]; PRKCE (IntAct) [PMID 24606918]; PRKCQ (IntAct) [PMID 24606918]; PRKD1 (IntAct) [PMID 24606918]; PRKD3 (IntAct) [PMID 24606918]; PRKDC (HPRD) [PMID 16263121]; PRKG2 (IntAct) [PMID 24606918]; PRKN (IntAct/BioGRID) [PMID 25959826, 26975375, 32929329, 34671086, 35256949, 35509820]; PRMT1 (BioGRID) [PMID 34728620]; PROSER2 (IntAct) [PMID 24606918]; PRPF8 (BioGRID) [PMID 28515276]; PSAT1 (HPRD) [PMID 16263121]; PSMA3 (BioGRID) [PMID 22079093]; PSMA5 (BioGRID) [PMID 34831298]; PSMB5 (HPRD) [PMID 16263121]; PSMD14 (BioGRID) [PMID 30745168]; PTEN (BioGRID) [PMID 26561776]; PTK2 (IntAct) [PMID 24606918]; PTPN14 (IntAct) [PMID 22898364]; PUF60 (BioGRID) [PMID 35831314]; PXN (BIND) [PMID 15163412]; QNG1 (BioGRID) [PMID 26344197]; R3HDM2 (IntAct) [PMID 24606918]; RAB10 (BioGRID) [PMID 26344197].
PKM interacts with RAB7A (BioGRID) [PMID 31536960]; RAC1 (BioGRID) [PMID 26344197]; RAD23B (BioGRID) [PMID 22863883]; RAF1 (BIND/IntAct/BioGRID/HPRD) [PMID 12620389, 36244648]; RANBP9 (BioGRID) [PMID 34383978]; RAP1B (IntAct/BioGRID) [PMID 21900206]; RARA (BioGRID) [PMID 23402259]; RBM39 (BioGRID) [PMID 28302793]; RC3H1 (BioGRID) [PMID 23663784]; RC3H2 (BioGRID) [PMID 23663784]; RCC1 (IntAct/BioGRID) [PMID 21900206]; RECQL4 (BioGRID) [PMID 29229926]; RELA (IntAct/BioGRID) [PMID 21988832]; RET (IntAct) [PMID 24606918]; RIN3 (IntAct/BioGRID) [PMID 32552912]; RIOK1 (BioGRID) [PMID 21081503]; RNF113A (BioGRID) [PMID 35819319]; RNF123 (BioGRID) [PMID 29676528]; RNF185 (BioGRID) [PMID 17558393]; RNF4 (BioGRID) [PMID 29180619]; RNF8 (BioGRID) [PMID 35831895]; ROS1 (IntAct) [PMID 24606918]; RPL5 (HPRD) [PMID 16263121]; RPL7 (HPRD) [PMID 16263121]; RPLP0 (HPRD) [PMID 16263121].
PKM interacts with RPN1 (BioGRID) [PMID 26344197]; RPP14 (IntAct/BioGRID) [PMID 21900206]; RPS3A (HPRD) [PMID 16263121]; RPS4X (HPRD) [PMID 16263121]; RPS6 (HPRD) [PMID 16263121]; RPS6KA2 (IntAct) [PMID 24606918]; RPS6KA3 (IntAct) [PMID 24606918]; RPS6KA5 (IntAct) [PMID 24606918]; RPSA (HPRD) [PMID 16263121]; RPTOR (BioGRID) [PMID 25940091]; RUFY1 (BioGRID) [PMID 36282215]; RXRA (IntAct) [PMID 24606918]; RYBP (IntAct) [PMID 32814053]; SAR1A (BioGRID) [PMID 35844135]; SAR1B (BioGRID) [PMID 35844135]; SAV1 (IntAct) [PMID 22570112]; SEMA4C (BioGRID) [PMID 33961781]; SERF2 (HPRD) [PMID 16263121]; SHBG (BIND/BioGRID/HPRD) [PMID 15862967]; SLC3A2 (BioGRID) [PMID 26344197]; SLC50A1 (IntAct) [PMID 24606918]; SLFN11 (BioGRID) [PMID 33863777]; SMN1 (IntAct/BioGRID) [PMID 21900206]; SMN2 (IntAct/BioGRID) [PMID 21900206]; SNAI1 (BioGRID) [PMID 29331416].
PKM interacts with SNAP91 (IntAct) [PMID 24606918]; SNRNP27 (IntAct/BioGRID) [PMID 28514442]; SOCS3 (IntAct) [PMID 24606918]; SOD2 (BioGRID) [PMID 31536960]; SORBS2 (HPRD) [PMID 15128873]; SOX5 (IntAct) [PMID 24606918]; SPRED1 (IntAct) [PMID 32814053]; SPRTN (BioGRID) [PMID 33567341]; SPTAN1 (HPRD) [PMID 16263121]; SRP14 (BioGRID) [PMID 22863883]; STAG1 (BioGRID) [PMID 31010829]; STAU1 (BioGRID) [PMID 23125841]; STIP1 (BioGRID) [PMID 33239621]; STK25 (IntAct) [PMID 24606918]; STK33 (IntAct) [PMID 24606918]; STK4 (IntAct) [PMID 23386615, 24606918]; STUB1 (BioGRID) [PMID 29511337, 34951719, 35973989]; SUMO1 (BioGRID) [PMID 12565818]; SUMO2 (BioGRID) [PMID 32786267]; SUZ12 (BioGRID) [PMID 24457600]; SYK (IntAct) [PMID 24606918]; TAF1 (BIND) [PMID 12808131]; TAOK2 (IntAct) [PMID 24606918]; TBK1 (IntAct) [PMID 24606918]; TCP1 (HPRD) [PMID 16263121].
PKM interacts with TEK (IntAct) [PMID 24606918]; TERF1 (IntAct/BioGRID) [PMID 21044950]; TFCP2 (BioGRID) [PMID 31501420]; TFF2 (IntAct) [PMID 24606918]; TGFBR2 (BioGRID) [PMID 28443643]; THRA (IntAct) [PMID 24606918]; TINF2 (IntAct/BioGRID) [PMID 21044950]; TIPARP (BioGRID) [PMID 35439318]; TK1 (IntAct/BioGRID) [PMID 21900206]; TKT (BioGRID) [PMID 22939629]; TMEM205 (BioGRID) [PMID 31536960]; TNF (BioGRID) [PMID 27545878]; TNFAIP8L1 (BioGRID) [PMID 35152003]; TNIP2 (BioGRID) [PMID 27609421]; TOX2 (IntAct) [PMID 24606918]; TP53 (BioGRID) [PMID 27810895, 31594538, 32807901]; TPM3 (HPRD) [PMID 16263121]; TPT1 (IntAct) [PMID 27607350]; TRAF3IP1 (IntAct/BioGRID) [PMID 20391533]; TRAF4 (BioGRID) [PMID 32268273]; TRAP1 (BioGRID) [PMID 26344197]; TRIM23 (BioGRID) [PMID 35844135]; TRIM25 (BioGRID) [PMID 29117863]; TRIM28 (BioGRID) [PMID 29955894]; TRIM31 (BioGRID) [PMID 34650049].
PKM interacts with TRIM35 (BioGRID) [PMID 25263439]; TRIM37 (BioGRID) [PMID 33194618]; TRIM44 (BioGRID) [PMID 30922374]; TRIM55 (IntAct/BioGRID) [PMID 31391242]; TRIM58 (BioGRID) [PMID 32219144]; TRIM63 (IntAct/BioGRID/HPRD) [PMID 15967462, 18468620, 31391242]; TRIM67 (BioGRID) [PMID 36215168]; TRUB1 (BioGRID) [PMID 35271311]; TSC22D4 (IntAct) [PMID 24606918]; TSSK2 (IntAct) [PMID 24606918]; TST (BioGRID) [PMID 31536960]; TTN (IntAct) [PMID 24606918]; TUBA4A (BioGRID) [PMID 26344197]; TUBB (BioGRID) [PMID 26344197]; TWF2 (BioGRID) [PMID 22863883]; TXNDC12 (BioGRID) [PMID 31536960]; TYRO3 (IntAct) [PMID 24606918]; U2AF2 (BioGRID) [PMID 26641092]; UBA1 (HPRD) [PMID 16263121]; UBA2 (BioGRID) [PMID 22863883]; UBC (BioGRID) [PMID 27182664]; UBE2M (BioGRID) [PMID 28581483]; UBE3A (BioGRID) [PMID 31329371]; UBE3C (BioGRID) [PMID 30503554]; UBQLN1 (IntAct/BioGRID) [PMID 32814053, 33277362].
PKM interacts with UCHL5 (BioGRID) [PMID 21800051]; UFL1 (BioGRID) [PMID 32807901]; UFM1 (BioGRID) [PMID 26344197]; ULK1 (BioGRID) [PMID 31959741]; USP11 (BioGRID) [PMID 33567341]; USP7 (BioGRID) [PMID 25695607, 32545446]; VCAM1 (IntAct) [PMID 22623428]; VCP (BioGRID) [PMID 23383273]; VIRMA (BioGRID) [PMID 29507755]; WAC (IntAct) [PMID 24606918]; WDR5 (BioGRID) [PMID 33022573]; WDR62 (IntAct) [PMID 24606918]; WNK2 (IntAct) [PMID 24606918]; WWOX (BioGRID) [PMID 30619736]; WWP1 (BioGRID) [PMID 36168627]; WWP2 (BioGRID) [PMID 25071155]; XPO1 (HPRD) [PMID 16263121]; YAP1 (BioGRID) [PMID 31501420]; YWHAQ (BioGRID) [PMID 15161933]; YWHAZ (IntAct) [PMID 15161933]; ZBTB18 (IntAct) [PMID 35800763]; ZC3H18 (BioGRID) [PMID 29298432]; ZC3H7A (BioGRID) [PMID 30995489]; ZFAND5 (IntAct) [PMID 24606918]; ZNF263 (HPRD) [PMID 16169070].
PKM interacts with ZNF598 (BioGRID) [PMID 28685749]; ZNF746 (BioGRID) [PMID 25315684]; ZP2 (IntAct) [PMID 23355646]; ZP3 (IntAct) [PMID 23355646]; ZP4 (IntAct) [PMID 23355646]; ZRANB1 (BioGRID) [PMID 35944360]; ZXDC (IntAct) [PMID 24606918].
PKM is affected by beta-D-fructofuranose 1,6-bisphosphate (IntAct) [PMID 14681455, 23576436, 24508027].
PKM is in a complex with GSK3B (CORUM) [PMID 29262861]; HSP90AA1 (CORUM) [PMID 29262861]; SREBF1 (CORUM) [PMID 29514980].